Organism: Homo sapiens
Source: ChEA3 tissue library, fibroblast
Content: genes co-expressed with the factor in samples of this tissue

Co-expressed genes (300):
LRRC37A, SULT1A1, HMGN1P14, SCUBE1, EFR3B, PGBD4, C16orf54, MTHFD2P1, GPR35, GPR85, PCDHB1, TRIM72, ELAVL3, ZNF333, DCUN1D3, DPP6, ZNF578, BCDIN3D, PTGIR, PCDH17, MIA2, PPM1N, FGF8, CNR2, CELF4,
RP11-43P5.1, RP11-93O17.2, CNKSR2, RP11-113I24.1, USF1, RP5-994D16.11, ZSWIM1, GRM3, LLNLF-187D8.1, TRIM41, DAW1, FGF18, TIMM50, ZNF268, FBXL17, FMR1, KIAA1210, CFAP157, GPLD1, RHD, RP11-473P24.2, H2BC26, PPIL6, MYOG, SUZ12P1,
MARVELD3, MPZL3, MON1B, PAK3, ANKRD13D, GPATCH2, PDE11A, HIF3A, ERCC4, HAUS5, SYT14, EMX2, DNASE1, RPGRIP1, ZNF66, LTB4R, U2AF1L4, SLC25A48, CD3G, RSRC1, RPS3AP46, CCNC, STRIP2, PCDH9, MS4A2,
UBTFL9, RAB12, KCNJ3, WNT3, TNFRSF13C, RP11-451G4.2, ADNP, SERAC1, ZNF100, TIAL1, KCNMB1, LANCL3, SLITRK4, RNASEH2B, MDGA2, ZNF397, ARID3A, CCR4, TOX4, PAX5, NEUROD1, SENP2, AC073055.2, LMO3, PDGFA,
SLC26A4, CHST5, ZDHHC15, CDKL1, ZNF70, AMER3, SDC3, STK31, SRCIN1, GCM1, RUNX3, SHOX, SPATA4, CELF5, ABC7-42418200C9.1, KLHL30, AC083899.1, CTD-2369P2.10, GRIN2A, C10orf67, RP11-503N18.5, SFI1, ZNF527, AC091493.1, METTL16,
VAMP2, GDPGP1, ITGAX, BTBD7P1, FBXO48, TRPM4, FAM110B, ZNF320, ERBB3, CD47, TIPE1, NIFKP4, RP11-334E6.2, ACSF3, KXD1, STARD9, CACNG2, XKR4, PCNX2, EMP2, FAM184B, ANKS1B, RAD51C, CD226, RREB1,
DAAM1, ADH6, PER2, SRGAP2B, PIGX, ALG14, CACNA1A, TNFRSF25, RP11-354K4.1, NMD3, TTC7B, LRRC4C, AHDC1, SPATA17, EYA1, CADM2, KCNJ15, KAT8, CACNA1E, SAMD12, ICA1L, DR1, FAM234B, OPRK1, HNRNPA1P54,
ZNF546, DENND4A, PRCP, MYO9A, TTC39C, BTBD9, MIGA1, KLLN, PPARA, SHROOM1, CCDC180, SLC29A4, MOGAT3, ZBTB20, ZNF26, TTLL5, ZNF280B, ZNF891, RAD52, CYCSP35, CADPS, ZNF483, IL5RA, NOX4, ARHGEF26,
ZNF778, CDKAL1, ZNF414, FADS3, CAMK2B, PIAS2, HLA-DQA1, SRSF4, HINT3, PCDHGB6, MIR1915HG, STXBP4, POU2F3, LIPH, ZNF506, FFAR2, NOS1AP, RGS9, HOOK2, TNIP3, GNPTAB, GPALPP1, TRIM38, SLITRK5, RSKR,
LYPD4, MAPKBP1, STAG2, AC000367.1, HOMER2, ELAPOR1, CACNA1D, ABCD4, CTSLP2, KBTBD7, DNMT3A, RAB2B, FGF12, MARVELD2, MAFF, MSX1, NLGN3, RBM23, RPS6KA6, USP49, RAD54L2, GRIN2B, HTATSF1P1, BTN3A2, FOXB1,
BPNT1, AL513523.1, AL513523.2, KIF3B, CTD-2062F14.2, LGI1, MS4A10, RP11-10O17.1, MYH7B, SLC3A1, THRB, CCNDBP1, RP11-44M6.3, B4GALT1, FAR2P1, OR6C2, COL19A1, KLHL33, FAM76A, KLF2P4, ATP7A, ZBTB25, OR5H1, RBFOX3, DOK2,
ZNF570, TCEANC, NHLRC2, ECM1P1, PRRT2, SIX3, ZNF200, GJD2, MMACHC, FAM124A, CSMD1, INTS6, PAX1, SP110, NFATC3, AP1M1, CARD8, RP1-34L19.1, CT476828.20, ANKS4B, ZC2HC1C, AC009299.4, PARD6B, SPINT2, EFCAB11

Transcription factor: ZNF652 (zinc finger protein 652)
